Disease: autosomal dominant nonsyndromic deafness 67
Species: Homo sapiens
Database: Alliance of Genome Resources disease annotations
Description: An autosomal dominant nonsyndromic deafness that has material basis in mutation in the OSBPL2 gene on chromosome 20q13.
Identifier: DOID:0110588
Synonyms: autosomal dominant deafness 67; AUTOSOMAL DOMINANT NONSYNDROMIC HEARING LOSS 67; DFNA67; OSBPL2-related condition
Parent terms: is a autosomal dominant nonsyndromic deafness
Evidence codes: IAGP association of genotype and phenotype; IEA electronic annotation

Associated genes (1):
- OSBPL2 (oxysterol binding protein like 2): implicated via orthology, IEA based on Osbpl2 (Mmu) | implicated, IAGP
